Myocardial infarction, stroke
Homo sapiens, DisGeNET, all sources

UMLS: C3845502
Class: Disease or Syndrome

Score below 0.1, mostly text-mined (46):
CRP, PCSK9, APOE, ACE, SLC5A2, GDF15, AGA, ALB, ALDH2, ALOX5AP, ARSA, CNR2, CYP2C19, DPP4, TYMP, F2, F5, FGB, GIP, GLP1R, HP, IL1A, IL1B, LPA, MAS1,
NPR3, PCSK6, SERPINA5, PLA2G4A, PON1, SORT1, S100A9, SHBG, UMOD, VWF, TNFRSF10B, SELENBP1, HPSE, ADAMTS13, POU2F3, RMC1, ARID4B, CCHCR1, CHDH, OR10A4, C20orf181
